Set: PMC3598075 F4
Species: Homo sapiens
Database: Enrichr library PFOCR Pathways 2023
Study: PMC3598075
Set type: genes read from a pathway figure of a published paper
Resource: https://pfocr.wikipathways.org/

Genes (9):
EPRS1, GARS1, KARS1, LARS1, MARS1, MSC, SARS1, VEGFA, WARS1
